Organism: Candida albicans SC5314
Source: Gene Ontology annotations
Aspect: biological process
Evidence codes: IBA biological aspect of ancestor

Genes annotated directly (1):
- CAALFM_C406230CA (apyrase): involved in, IBA

GO term: UDP catabolic process
The chemical reactions and pathways resulting in the breakdown of UDP, uridine (5'-)diphosphate.
Identifier: GO:0006256
Synonyms: UDP breakdown; UDP catabolism; UDP degradation
Parent terms: is a pyrimidine ribonucleoside diphosphate catabolic process; is a pyrimidine ribonucleotide catabolic process; is a UDP metabolic process
